congenital secretory sodium diarrhea 8
Drosophila melanogaster, Alliance of Genome Resources disease annotations

A secretory diarrhea that has material basis in homozygous or compound heterozygous mutation in the SLC9A3 gene on chromosome 5p15.

Identifier: DOID:0060777
Synonyms: congenital sodium diarrhea; CSD; DIAR8; SLC9A3-RELATED CONDITION
Parent terms: is a secretory diarrhea; is a autosomal recessive disease; is a congenital diarrhea
Evidence codes: IEA electronic annotation

Associated genes (1):
- Nhe2 (Na[+]/H[+] hydrogen exchanger 2): implicated via orthology, IEA based on SLC9A3 (Hsa)
